PALM2AKAP2 (Homo sapiens): relations recorded in curated interaction databases

PALM2AKAP2 interacts with ACTB (IntAct/BioGRID) [PMID 26496610, 34079125]; AHCY (IntAct) [PMID 28877994]; ANK2 (IntAct/BioGRID) [PMID 26186194, 28514442, 33961781]; ANK3 (IntAct/BioGRID) [PMID 26186194, 28514442, 33961781, 34079125]; ANLN (IntAct/BioGRID) [PMID 26496610]; AP3M1 (IntAct/BioGRID) [PMID 26186194, 28514442, 33961781]; ARF6 (BioGRID) [PMID 34079125]; ARHGAP11A (IntAct/BioGRID) [PMID 32203420]; ATE1 (BioGRID) [PMID 33961781]; ATG5 (BioGRID) [PMID 33024031]; ATP5F1A (IntAct/BioGRID) [PMID 30021884]; BABAM1 (BioGRID) [PMID 22863883]; BABAM2 (BioGRID) [PMID 22863883]; BAP1 (BioGRID) [PMID 35446349]; BCAR1 (IntAct) [PMID 28007913]; BMI1 (IntAct/BioGRID) [PMID 34316702]; BTRC (BioGRID) [PMID 25900982]; C11orf52 (BioGRID) [PMID 34079125]; C12orf57 (BioGRID) [PMID 22939629]; CALM1 (BioGRID) [PMID 35271311]; CALM2 (BioGRID) [PMID 35271311]; CALM3 (BioGRID) [PMID 35271311]; CAPZA2 (IntAct/BioGRID) [PMID 26496610]; CAV1 (BioGRID) [PMID 34079125]; CCDC8 (BioGRID) [PMID 24711643].
PALM2AKAP2 interacts with CDC42 (BioGRID) [PMID 31871319]; CDH1 (BioGRID) [PMID 25468996]; CERS2 (BioGRID) [PMID 33961781]; CFTR (IntAct) [PMID 36012204]; CHMP4B (BioGRID) [PMID 31586073]; CHMP4C (BioGRID) [PMID 31586073]; CIT (BioGRID) [PMID 31586073]; CKM (IntAct/BioGRID) [PMID 26186194, 28514442, 33961781]; CLPB (BioGRID) [PMID 35831314]; CLTA (BioGRID) [PMID 34079125]; COPS5 (IntAct) [PMID 18850735]; CPSF6 (BioGRID) [PMID 35831314]; CRK (IntAct) [PMID 17474147]; CSTF2 (BioGRID) [PMID 22863883]; CTBP1 (IntAct) [PMID 31041561]; CTDSPL (IntAct/BioGRID) [PMID 27880917]; CTTN (IntAct) [PMID 28877994]; CXADR (BioGRID) [PMID 34079125]; DBN1 (IntAct/BioGRID) [PMID 26496610]; DIRAS3 (BioGRID) [PMID 34079125]; DPP4 (BioGRID) [PMID 34709727]; DYNC1LI2 (BioGRID) [PMID 28718761]; EBAG9 (BioGRID) [PMID 34079125]; ECT2 (BioGRID) [PMID 31586073]; EGFR (IntAct/BioGRID) [PMID 35384245].
PALM2AKAP2 interacts with EIF2AK4 (IntAct/BioGRID) [PMID 28514442, 33961781]; EPB41L4A (BioGRID) [PMID 34079125]; EZR (IntAct/BioGRID) [PMID 29568061, 34079125]; FGD5 (BioGRID) [PMID 33762435]; FGFR1 (IntAct/BioGRID) [PMID 35384245]; FLNA (IntAct/BioGRID) [PMID 26496610]; FLOT1 (BioGRID) [PMID 34079125]; FMNL3 (BioGRID) [PMID 33961781]; FPGS (IntAct/BioGRID) [PMID 26186194, 28514442, 33961781]; GJA1 (BioGRID) [PMID 34079125]; GJD3 (BioGRID) [PMID 34079125]; GLDC (BioGRID) [PMID 34244482]; GPD1L (BioGRID) [PMID 26186194, 33961781]; GRB2 (IntAct) [PMID 17474147]; HSPA5 (BioGRID) [PMID 36042349]; INS (BioGRID) [PMID 32457219]; IQGAP1 (IntAct/BioGRID) [PMID 26496610]; KCNK3 (IntAct) [PMID 36012204]; KIF14 (BioGRID) [PMID 31586073]; KIF5B (BioGRID) [PMID 22863883]; KRAS (BioGRID) [PMID 34079125]; KYNU (BioGRID) [PMID 22939629]; LACC1 (IntAct/BioGRID) [PMID 26186194, 28514442, 33961781]; LACTB2 (BioGRID) [PMID 22939629]; LAMP1 (BioGRID) [PMID 34079125].
PALM2AKAP2 interacts with LAMTOR1 (BioGRID) [PMID 34079125]; LCK (BioGRID) [PMID 34079125]; LIMA1 (IntAct/BioGRID) [PMID 26496610]; LUZP4 (BioGRID) [PMID 25662211]; LYN (BioGRID) [PMID 34079125]; MAPT (IntAct) [PMID 35063084]; MARCKS (BioGRID) [PMID 34079125]; MAU2 (BioGRID) [PMID 31010829]; MOSPD2 (IntAct/BioGRID) [PMID 26186194, 28514442, 33961781]; MYC (BioGRID) [PMID 35013218]; MYH9 (IntAct/BioGRID) [PMID 26496610]; MYO18A (IntAct/BioGRID) [PMID 26496610]; MYO5C (IntAct/BioGRID) [PMID 26496610]; NAA40 (BioGRID) [PMID 33916271]; NAPA (IntAct) [PMID 28877994]; NAPG (IntAct) [PMID 28877994]; NCK1 (IntAct) [PMID 17474147]; NHERF1 (BioGRID) [PMID 22939629]; NIF3L1 (BioGRID) [PMID 22939629]; NUDCD2 (BioGRID) [PMID 32665550]; OCLN (BioGRID) [PMID 34079125]; OPTN (IntAct) [PMID 32814053]; PANX1 (BioGRID) [PMID 34079125]; PDHA1 (IntAct/BioGRID) [PMID 29128334]; PDLIM7 (IntAct/BioGRID) [PMID 26496610].
PALM2AKAP2 interacts with PDPK1 (BioGRID) [PMID 36736316]; PFN1 (BioGRID) [PMID 34079125]; PHGDH (IntAct) [PMID 28877994]; PIH1D1 (BioGRID) [PMID 22863883]; PIK3R1 (IntAct) [PMID 17474147]; PINK1 (BioGRID) [PMID 31300519]; PLCG1 (IntAct) [PMID 17474147]; PLEKHA7 (IntAct) [PMID 28877994]; PML (BioGRID) [PMID 34795231]; PPP1CB (IntAct/BioGRID) [PMID 26496610]; PRKACA (IntAct/BioGRID) [PMID 23455922, 32707033, 33957083, 35271311]; PRKACB (IntAct/BioGRID) [PMID 32707033, 36736316]; PRKAR1A (IntAct/BioGRID) [PMID 26186194, 28514442, 33961781]; PRKAR2A (BioGRID/HPRD) [PMID 9497389, 12672969]; PRKAR2B (IntAct/BioGRID) [PMID 26186194, 28514442, 33961781]; PRKCA (BioGRID) [PMID 36736316]; PRKD2 (BioGRID) [PMID 30652415]; PRKN (BioGRID) [PMID 35256949]; RAB11A (BioGRID) [PMID 34079125]; RAB35 (BioGRID) [PMID 34079125]; RAC1 (BioGRID) [PMID 31871319]; RAC2 (BioGRID) [PMID 31871319]; RAC3 (BioGRID) [PMID 31871319]; RDX (BioGRID) [PMID 34079125]; RHOA (BioGRID) [PMID 31871319].
PALM2AKAP2 interacts with RHOB (BioGRID) [PMID 31871319, 34079125]; RHOD (BioGRID) [PMID 31871319]; RHOF (BioGRID) [PMID 31871319]; RHOG (BioGRID) [PMID 31871319]; RHOJ (BioGRID) [PMID 31871319]; RND3 (BioGRID) [PMID 31871319]; RPL4 (BioGRID) [PMID 35831314]; RPN1 (IntAct) [PMID 28877994]; RPP38 (BioGRID) [PMID 22863883]; RPRD1B (IntAct) [PMID 28877994]; RPS2 (BioGRID) [PMID 35831314]; RPSA (IntAct) [PMID 28877994]; RRBP1 (IntAct) [PMID 28877994]; RSPRY1 (IntAct) [PMID 28877994]; SAFB (IntAct) [PMID 28877994]; SART3 (BioGRID) [PMID 22863883]; SCARB2 (IntAct/BioGRID) [PMID 30833792]; SDC4 (IntAct) [PMID 28877994]; SEC13 (IntAct) [PMID 28877994]; SEC23A (IntAct) [PMID 28877994]; SEC23B (IntAct) [PMID 28877994]; SEC24C (IntAct) [PMID 28877994]; SEH1L (IntAct) [PMID 28877994]; SEMA7A (IntAct) [PMID 28877994]; SEPHS1 (IntAct) [PMID 28877994].
PALM2AKAP2 interacts with SEPTIN2 (IntAct) [PMID 28877994]; SEPTIN7 (IntAct) [PMID 28877994]; SERPINH1 (IntAct) [PMID 28877994]; SET (IntAct) [PMID 28877994]; SETD1A (IntAct) [PMID 28877994]; SF1 (IntAct) [PMID 28877994]; SFPQ (IntAct) [PMID 28877994]; SGF29 (IntAct) [PMID 28877994]; SGTA (IntAct) [PMID 28877994]; SH3GL1 (IntAct) [PMID 28877994]; SH3KBP1 (IntAct) [PMID 28877994]; SHKBP1 (IntAct) [PMID 28877994]; SIPA1L3 (IntAct) [PMID 28877994]; SLBP (IntAct) [PMID 28877994]; SMN1 (IntAct) [PMID 28877994]; SMN2 (IntAct) [PMID 28877994]; SMTN (IntAct) [PMID 28877994]; SNRNP70 (IntAct) [PMID 28877994]; SNW1 (IntAct) [PMID 28877994]; SNX27 (BioGRID) [PMID 34315543]; SNX9 (IntAct) [PMID 28877994]; SORBS1 (IntAct) [PMID 28877994]; SORBS2 (IntAct) [PMID 28877994]; SPINT1 (IntAct) [PMID 28877994]; SPTAN1 (IntAct/BioGRID) [PMID 28877994, 35831314].
PALM2AKAP2 interacts with SPTBN1 (IntAct) [PMID 28877994]; SQSTM1 (IntAct) [PMID 28877994]; SRC (IntAct) [PMID 17474147, 28877994]; SRRM2 (IntAct) [PMID 28877994]; SRRT (IntAct) [PMID 28877994]; SSR1 (IntAct) [PMID 28877994]; STOML2 (IntAct) [PMID 28877994]; STON2 (IntAct) [PMID 28877994]; STX4 (BioGRID) [PMID 34079125]; STX7 (BioGRID) [PMID 34079125]; SYDE2 (IntAct/BioGRID) [PMID 32203420]; SYNPO (IntAct/BioGRID) [PMID 26496610]; SYT5 (IntAct/BioGRID) [PMID 26186194, 28514442, 33961781]; TES (BioGRID) [PMID 28378594]; TFG (BioGRID) [PMID 22863883]; TJP2 (BioGRID) [PMID 34079125]; TRIM67 (BioGRID) [PMID 36215168]; VASP (BioGRID) [PMID 34079125]; VAV1 (IntAct/BioGRID) [PMID 28514442, 33961781]; VIRMA (BioGRID) [PMID 29507755]; VMP1 (IntAct/BioGRID) [PMID 30833792]; WASHC5 (BioGRID) [PMID 22863883]; WDR77 (BioGRID) [PMID 28977470]; ZFPL1 (BioGRID) [PMID 34079125]; ZNF585A (BioGRID) [PMID 26496610].
PALM2AKAP2 interacts with ZRANB1 (BioGRID) [PMID 35944360]; ZYX (BioGRID) [PMID 34079125].